Organism: Candida albicans SC5314
Source: Gene Ontology annotations
Aspect: biological process
Evidence codes: IEA electronic annotation

Genes annotated directly (2):
- CAALFM_C703480WA (Arf family guanine nucleotide exchange factor): acts upstream of or within, IEA
- KIN2 (serine/threonine protein kinase): acts upstream of or within, IEA

GO term: cell growth mode switching, monopolar to bipolar
The process in which a cell switches from monopolar cell growth to bipolar cell growth.
Identifier: GO:0051523
Parent terms: is a establishment of bipolar cell polarity; is a regulation of direction of cell growth
